# adult olfactory receptor neuron Ir75d ac1

Organism: Drosophila melanogaster
Source: FlyBase phenotype annotations (phenotypic class, or the anatomical structure affected)

Olfactory receptor neuron Ir75d with its sensory dendrite in an antennal coeloconic sensillum ac1 (Silbering et al., 2011). It responds strongly to changes in humidity (Yao et al., 2005). There are around 15 of these cells per hemisphere (Grabe et al., 2016).

Genes whose perturbation gives this phenotype (1):
- rn (rotund): rn<tod> PMID:24268416

Identifier: FBbt:00110011
Synonyms: ionotropic receptor neuron Ir75d ac1; Ir75d ac1; ORN ac1Z; ORN Ir75d ac1
Parent terms: is a hygrosensory neuron; is a adult olfactory receptor neuron Ir75d
